Organism: Homo sapiens
Source: Harmonizome dataset Pathway Commons Protein-Protein Interactions
Set type: interacting protein
Association: protein-protein associations from low-throughput or high-throughput protein-protein interaction data
Measurement: association by data aggregation

Genes (21):
UBE2G2, SREBF2, UBE2Z, UBE2H, INSIG1, VHL, UBC, HLA-C, UBE2U, COPS5, INSIG2, TMUB1, SCAP, ERLIN1, EIF3A, SEC24B, HMGCR, NRF1, HM13, AUP1, ERLIN2

Gene list: RNF139
ring finger protein 139. The protein encoded by this gene is a multi-membrane spanning protein containing a RING-H2 finger. This protein is located in the endoplasmic reticulum, and has been shown to possess ubiquitin ligase activity. This gene was found to be interrupted by a t(3:8) translocation in a family with hereditary renal and non-medulary thyroid cancer. Studies of the Drosophila counterpart suggested that this protein may interact with tumor suppressor protein VHL, as well as with COPS5/JAB1, a protein responsible for the degradation of tumor suppressor CDKN1B/P27KIP. [provided by RefSeq, Jul 2008] (NCBI Entrez Gene Database, 11236)
Link: http://www.ncbi.nlm.nih.gov/gene/11236
